# PMC10020087-41388 2023 2602 MOESM3 ESM.xlsx-MCF7 KD-GeneName AR

Organism: Homo sapiens
Source: Enrichr library Rummagene transcription factors
Set type: gene sets mined from supplementary tables of open-access papers
Resource: https://rummagene.com/

Genes (132):
- ABCC6 (ATP binding cassette subfamily C member 6)
- ABCG2 (ATP binding cassette subfamily G member 2 (JR blood group))
- ACTG2 (actin gamma 2, smooth muscle)
- ADA (adenosine deaminase)
- ADAM2 (ADAM metallopeptidase domain 2)
- ADCY5 (adenylate cyclase 5)
- AFF3 (ALF transcription elongation factor 3)
- AGAP3 (ArfGAP with GTPase domain, ankyrin repeat and PH domain 3)
- AKR1C1 (aldo-keto reductase family 1 member C1)
- AKR1C2 (aldo-keto reductase family 1 member C2)
- AKR1C3 (aldo-keto reductase family 1 member C3)
- AKR1C4 (aldo-keto reductase family 1 member C4)
- ANXA8 (annexin A8)
- ANXA8L1 (annexin A8 like 1)
- ASTL (astacin like metalloendopeptidase)
- BASP1 (brain abundant membrane attached signal protein 1)
- BLK (BLK proto-oncogene, Src family tyrosine kinase)
- CAPN15 (calpain 15)
- CCN2 (cellular communication network factor 2)
- CCNA1 (cyclin A1)
- CD46 (CD46 molecule)
- CLCA2 (chloride channel accessory 2)
- CLEC3B (C-type lectin domain family 3 member B)
- CLIC6 (CLIC family member 6)
- CNN3 (calponin 3)
- COL6A2 (collagen type VI alpha 2 chain)
- CRYM (crystallin mu)
- CST9 (cystatin 9)
- CST9L (cystatin 9 like)
- CST9LP1 (cystatin 9-like pseudogene 1)
- CSTA (cystatin A)
- CYP24A1 (cytochrome P450 family 24 subfamily A member 1)
- DDIT4L (DNA damage inducible transcript 4 like)
- DHRS3 (dehydrogenase/reductase 3)
- DOCK8 (dedicator of cytokinesis 8)
- EEF1D (eukaryotic translation elongation factor 1 delta)
- EGR1 (early growth response 1)
- EML5 (EMAP like 5)
- EPB41L1 (erythrocyte membrane protein band 4.1 like 1)
- ETV4 (ETS variant transcription factor 4)
- FAXDC2 (fatty acid hydroxylase domain containing 2)
- FGFR4 (fibroblast growth factor receptor 4)
- FKBP4 (FKBP prolyl isomerase 4)
- FOS (Fos proto-oncogene, AP-1 transcription factor subunit)
- FOXN4 (forkhead box N4)
- FRMD3 (FERM domain containing 3)
- FST (follistatin)
- FSTL4 (follistatin like 4)
- GABARAPL1 (GABA type A receptor associated protein like 1)
- GABARAPL3 (GABA type A receptor associated protein like 3 (pseudogene))
- GABRP (gamma-aminobutyric acid type A receptor subunit pi)
- GEN1 (GEN1 structure-specific endonuclease)
- GGA2 (golgi associated, gamma adaptin ear containing, ARF binding protein 2)
- GNAO1 (G protein subunit alpha o1)
- GSTA1 (glutathione S-transferase alpha 1)
- GSTA2 (glutathione S-transferase alpha 2)
- GSTA3 (glutathione S-transferase alpha 3)
- GSTA5 (glutathione S-transferase alpha 5)
- HCK (HCK proto-oncogene, Src family tyrosine kinase)
- HNRNPH1 (heterogeneous nuclear ribonucleoprotein H1)
- HS6ST2 (heparan sulfate 6-O-sulfotransferase 2)
- IGFBP3 (insulin like growth factor binding protein 3)
- IL20 (interleukin 20)
- INHA (inhibin subunit alpha)
- ITGA2 (integrin subunit alpha 2)
- KITLG (KIT ligand)
- KLF2 (KLF transcription factor 2)
- KLHDC7B (kelch domain containing 7B)
- KNTC1 (kinetochore associated 1)
- KRT17 (keratin 17)
- KRT23 (keratin 23)
- KRT32 (keratin 32)
- KRT5 (keratin 5)
- KRT6A (keratin 6A)
- KRT6B (keratin 6B)
- KRT6C (keratin 6C)
- LGALS7 (galectin 7)
- LGALS7B (galectin 7B)
- LYZL1 (lysozyme like 1)
- LYZL2 (lysozyme like 2)
- MAN2C1 (mannosidase alpha class 2C member 1)
- MATN3 (matrilin 3)
- MCTP1 (multiple C2 and transmembrane domain containing 1)
- MED13L (mediator complex subunit 13L)
- MINDY4B (MINDY family member 4B)
- MKX (mohawk homeobox)
- MME (membrane metalloendopeptidase)
- MMP16 (matrix metallopeptidase 16)
- MTUS1 (microtubule associated scaffold protein 1)
- MVD (mevalonate diphosphate decarboxylase)
- MYO15B (myosin XVB)
- NRK (Nik related kinase)
- NTN4 (netrin 4)
- OTULIN (OTU deubiquitinase with linear linkage specificity)
- PADI3 (peptidyl arginine deiminase 3)
- PBLD (phenazine biosynthesis like protein domain containing)
- PCDH10 (protocadherin 10)
- PEG10 (paternally expressed 10)
- PICALM (phosphatidylinositol binding clathrin assembly protein)
- PLXNA2 (plexin A2)
- PRPF40A (pre-mRNA processing factor 40A)
- PWWP3B (PWWP domain containing 3B)
- RAB37 (RAB37, member RAS oncogene family)
- REEP1 (receptor accessory protein 1)
- RFTN1 (raftlin, lipid raft linker 1)
- RIPOR3 (RIPOR family member 3)
- RNF32 (ring finger protein 32)
- S100A2 (S100 calcium binding protein A2)
- SHH (sonic hedgehog signaling molecule)
- SHROOM3 (shroom family member 3)
- SLC26A2 (solute carrier family 26 member 2)
- SLC39A10 (solute carrier family 39 member 10)
- SLC4A10 (solute carrier family 4 member 10)
- SOWAHA (sosondowah ankyrin repeat domain family member A)
- SOX21 (SRY-box transcription factor 21)
- TFRC (transferrin receptor)
- TGM2 (transglutaminase 2)
- TMEM40 (transmembrane protein 40)
- TNFSF10 (TNF superfamily member 10)
- TPRG1 (tumor protein p63 regulated 1)
- TSKU (tsukushi, small leucine rich proteoglycan)
- TUBB2A (tubulin beta 2A class IIa)
- UGT1A6 (UDP glucuronosyltransferase family 1 member A6)
- UNC5C (unc-5 netrin receptor C)
- VAT1L (vesicle amine transport 1 like)
- VEPH1 (ventricular zone expressed PH domain containing 1)
- VPS29 (VPS29 retromer complex component)
- VSIG10 (V-set and immunoglobulin domain containing 10)
- VSTM2A (V-set and transmembrane domain containing 2A)
- VSTM2L (V-set and transmembrane domain containing 2 like)
- VTCN1 (V-set domain containing T cell activation inhibitor 1)
- VTN (vitronectin)

Study: PMC10020087
